Pathway Commons Protein-Protein Interactions
Organism: Homo sapiens
Source: Harmonizome
Protein-protein interactions from low-throughput or high-throughput studies aggregated by Pathway Commons from the following databases: Reactome, NCI Pathways, PhosphoSite, HumanCyc, HPRD, PANTHER, DIP, BioGRID, IntAct, BIND, Transfac, MiRTarBase, Drugbank, Recon X, Comparative Toxicogenomics Database, and KEGG

BEND7 (NAP1L3; nucleosome assembly protein 1-like 3. This gene is intronless and encodes a member of the nucleosome assembly protein (NAP) family. This gene is linked closely to a region of genes responsible for several X-linked mental retardation syndromes. [provided by RefSeq, Dec 2010] (NCBI Entrez Gene Database, 4675))
ADORA2A, UBC (NT5C1B; 5'-nucleotidase, cytosolic IB. Cytosolic 5-prime nucleotidases, such as NT5C1B, catalyze production of adenosine, which regulates diverse physiologic processes (Sala-Newby and Newby, 2001 [PubMed 11690631]).[supplied by OMIM, Mar 2008] (NCBI Entrez Gene Database, 93034))
BAG3, FHL2, ID3, UBC, ZNF212 (ZNF3; zinc finger protein 3.  (NCBI Entrez Gene Database, 7551))
CDC42, RAC1, RAC2, RHOU (UNC5D; unc-5 homolog D (C. elegans).  (NCBI Entrez Gene Database, 137970))
ELAVL1, NRF1 (FAM104B; family with sequence similarity 104, member B.  (NCBI Entrez Gene Database, 90736))
SRPK2 (LCA5; Leber congenital amaurosis 5. This gene encodes a protein that is thought to be involved in centrosomal or ciliary functions. Mutations in this gene cause Leber congenital amaurosis type V. Alternatively spliced transcript variants are described. [provided by RefSeq, Oct 2009] (NCBI Entrez Gene Database, 167691))
TERF1 (SIRPD; signal-regulatory protein delta.  (NCBI Entrez Gene Database, 128646))
ELAVL1, PRMT6 (AUNIP; aurora kinase A and ninein interacting protein.  (NCBI Entrez Gene Database, 79000))
CACFD1, ELAVL1, PARP2, UBC (TMEM159; transmembrane protein 159.  (NCBI Entrez Gene Database, 57146))
UBC (TMEM59L; transmembrane protein 59-like. This gene encodes a predicted type-I membrane glycoprotein. The encoded protein may play a role in functioning of the central nervous system. [provided by RefSeq, Jul 2008] (NCBI Entrez Gene Database, 25789))
APP, UBE2A (CMTM2; CKLF-like MARVEL transmembrane domain containing 2. This gene belongs to the chemokine-like factor gene superfamily, a novel family that links the chemokine and the transmembrane 4 superfamilies of signaling molecules. The protein encoded by this gene may play an important role in testicular development. [provided by RefSeq, Jul 2008] (NCBI Entrez Gene Database, 146225))
HNF4A, MAX, MYC, TAF1 (ZNF134; zinc finger protein 134.  (NCBI Entrez Gene Database, 7693))
EVPL, IVL, LORICRIN, NFKBIA (SPRR3; small proline-rich protein 3.  (NCBI Entrez Gene Database, 6707))
UBC (ZNF98; zinc finger protein 98.  (NCBI Entrez Gene Database, 148198))
FGFR3 (CCDC17; coiled-coil domain containing 17.  (NCBI Entrez Gene Database, 149483))
ANKRD2, HOXD9, ZNHIT3 (FAIM3; Fc fragment of IgM receptor. Fc receptors specifically bind to the Fc region of immunoglobulins (Igs) to mediate the unique functions of each Ig class. FAIM3 encodes an Fc receptor for IgM (see MIM 147020) (Kubagawa et al., 2009 [PubMed 19858324]; Shima et al., 2010 [PubMed 20042454]).[supplied by OMIM, Jul 2010] (NCBI Entrez Gene Database, 9214))
CALM1, ELAVL1, OPTN, SCHIP1, UBC (FAM178A; family with sequence similarity 178, member A.  (NCBI Entrez Gene Database, 55719))
UBC (ZNF555; zinc finger protein 555.  (NCBI Entrez Gene Database, 148254))
NRF1 (TMEM219; transmembrane protein 219.  (NCBI Entrez Gene Database, 124446))
APP, HNF4A, IKBKG, SUMO2, UBC (ACBD6; acyl-CoA binding domain containing 6.  (NCBI Entrez Gene Database, 84320))
EEF1D, NRF1 (TTC30A; tetratricopeptide repeat domain 30A.  (NCBI Entrez Gene Database, 92104))
HNF4A, MAX, MYC, NRF1 (TMEM187; transmembrane protein 187. This gene consists of two exons and encodes a multi-pass membrane protein. An alternatively spliced transcript variant encoding the same protein has been found, but its biological validity is not determined. [provided by RefSeq, May 2010] (NCBI Entrez Gene Database, 8269))
HNF1A (CPQ; carboxypeptidase Q. This gene encodes a metallopeptidase that belongs to the peptidase M28 family. The encoded protein may catalyze the cleavage of dipeptides with unsubstituted terminals into amino acids. [provided by RefSeq, Jul 2013] (NCBI Entrez Gene Database, 10404))
PPP1CA (TMEM132C; transmembrane protein 132C.  (NCBI Entrez Gene Database, 92293))
NUDCD2 (PPIAL4B; peptidylprolyl isomerase A (cyclophilin A)-like 4A.  (NCBI Entrez Gene Database, 653505))
NRF1 (LRRC43; leucine rich repeat containing 43.  (NCBI Entrez Gene Database, 254050))
BEND7, ELAVL1, HNF4A, SDCBP2, STAT1, UBC (EIF1AD; eukaryotic translation initiation factor 1A domain containing.  (NCBI Entrez Gene Database, 84285))
UBC (CBWD7; COBW domain containing 7.  (NCBI Entrez Gene Database, 728013))
CREB1, KDM1A, PRMT5, PRMT6, SUV39H1 (ZNF436; zinc finger protein 436.  (NCBI Entrez Gene Database, 80818))
UBC (GPR107; G protein-coupled receptor 107.  (NCBI Entrez Gene Database, 57720))
